Organism: Homo sapiens
Source: Enrichr library Enrichr Users Contributed Lists 2020
Set type: gene lists contributed by users
Resource: https://maayanlab.cloud/Enrichr

Genes (516):
ABCC2, ABCC6, ACTA1, ACTG1, ACTR1A, AKAP9, ANAPC4, ANKS4B, APBB1, APBB3, APC, APIP, ARHGDIA, ARRB1, ARRB2, ASB9, ASCC2, ATF6, ATG4C, AVEN, BACE1, BAG4, BAG6, BAIAP2, BANF1,
BAZ1B, BCL2L1, BCR, BECN1, BRCA1, BUB1, BUB1B, C1QTNF9, C1QTNF9B, CALCOCO2, CALM1, CAND1, CASP4, CASP5, CASP9, CAV1, CBL, CCDC50, CCR5, CCT2, CCT3, CCT4, CCT5, CCT6A, CCT7,
CCT8, CD14, CD163, CDC37, CDC42, CDC7, CDH1, CDH23, CDK4, CDK6, CELSR1, CENPA, CGN, CHUK, CIITA, CKMT1A, CKMT1B, CLCC1, CLDN1, CLDN2, CLEC3B, CLIC1, CNBP, CNN1, CNST,
COCH, COL11A2, COL1A1, COL2A1, COL4A1, COL4A3, COPS5, COPS6, CPNE1, CPNE2, CPNE4, CRYL1, CRYM, CSH1, CSH2, CSHL1, CSNK1A1, CSNK1E, CSNK2B, CTNNA1, CTNNB1, CTSD, CTTNBP2, CTTNBP2NL, CUL1,
CUL3, CXCR4, CYCS, DAB1, DAB2, DACH1, DAP3, DCUN1D1, DDR2, DDX17, DDX5, DIAPH1, DISC1, DLG1, DPF2, DRD3, DSN1, EEF1A1, EEF1A1P5, EGFR, EIF1B, EIF6, ELAVL1, EMD, EPB41,
EPB41L1, EPB41L2, EPN1, EPS8, ESPN, ESRRB, EYA1, EYA4, EZR, F11, FASLG, FBL, FBXO2, FBXO25, FGFR1OP2, FGFR2, FKBP4, FKBP8, FN1, FZD3, GAS7, GCLC, GCOM1, GFI1B, GH1,
GH2, GHR, GIPC1, GIPC3, GJB1, GJB2, GJB3, GJB6, GLIS2, GNA11, GNA12, GNA13, GNAI1, GNAI2, GNAI3, GNAO1, GNAQ, GNAZ, GORASP2, GPRASP1, GPSM2, GRB2, GRHL2, GRHL3, GRIN1,
GRK5, GRK6, GRXCR1, GTF2B, GTF2F1, GTF2H1, HDAC5, HDAC6, HDAC8, HECTD3, HGF, HGFAC, HGS, HNRNPF, HNRNPH1, HNRNPU, HPN, HRAS, HSP90AA1, HSP90AA4P, HSP90AB1, HSP90AB3P, HSPA4, ICAM2, IFI27,
IFI27L1, IFI27L2, IKBKE, IKBKG, INSC, INSIG2, ISG15, ITCH, ITGB1BP1, ITGB2, ITGB3BP, KAT5, KBTBD7, KCNE1, KCNE2, KCNE4, KCNQ1, KCNQ3, KCNQ4, KCTD3, KEAP1, KHDRBS1, KIAA1191, KLKB1, KRT17,
KRT18, L1CAM, LCN2, LMNB1, LOXHD1, MAD2L1, MAFB, MAFF, MAP2, MAP3K3, MAP3K5, MAPK1, MAPK6, MAPT, MARK4, MARVELD2, MCC, MCF2, MEN1, MET, MGMT, MIS12, MME, MOB1A, MOB4,
MPG, MYBPC3, MYH10, MYH14, MYH9, MYL9, MYO15A, MYO1A, MYO3A, MYO6, MYO7A, MYOM1, MYOM2, MYRIP, MYZAP, NAA38, NCOA2, NCOA3, NCOA6, NDC80, NDRG1, NEDD4, NEDD4L, NEDD8, NEK6,
NFKB1, NFKB2, NLRP1, NME1-NME2, NME2, NME2P1, NOL12, NR3C1, NRIP1, NSL1, NUCLEOLIN, NUF2, NUMA1, OCLN, OTOF, OTUD7B, OVGP1, PAK3, PAX6, PCK1, PCM1, PDCD10, PHAX, PHLDA3, PHLPP2,
PIM1, PKD2, PLAU, PLK1, PMS2, POLR1C, POLR1E, POLR2M, POU3F1, POU3F2, POU3F3, POU3F4, PPP1CA, PPP1CC, PPP2CA, PPP2CB, PPP2R1A, PPP2R1B, PPP2R2A, PRDX4, PRKACA, PRKAR1A, PRKAR2A, PRKCA, PRKCB,
PRKCE, PRKCG, PRKCH, PRPF40A, PRPS1, PRPSAP1, PSAP, PSMA1, PSMA2, PSMA5, PSMA7, PSMB5, PSMC1, PSMC2, PSMC3, PSMC4, PSMC5, PSMC6, PSMD1, PSMD10, PSMD13, PSMD14, PSMD2, PSMD4, PSMD5,
PSMD6, PSMD7, PSMD8, PSME3, PTN, PTPN6, QKI, RAB11A, RAB3GAP2, RAB8B, RAC1, RAD21, RAD23A, RAD23B, RAF1, RCN1, RDX, RHOA, RHOC, RIPK1, RIPK2, RIPK3, RNF11, RNF185, ROCK1,
RPAP1, RPS27A, RPS3A, RRBP1, RXRA, RYK, S100A4, S100A9, SAFB, SALL1, SAP18, SCN9A, SCRIB, SDC1, SDC2, SERPINB2, SF3B3, SFN, SGCG, SH3BGRL, SH3KBP1, SIKE1, SIRT7, SIX1, SIX2,
SIX3, SKIL, SKP1, SLC25A38, SLC25A5, SLC2A4, SLMAP, SMAD2, SMAD4, SMAD9, SMARCA5, SMC1A, SMC3, SMTN, SMURF1, SNAP29, SNAPIN, SNW1, SOD2, SP1, SPC24, SPC25, SPG21, SQSTM1, SRC,
SRGAP2, SRRM2, SSTR3, ST14, STK24, STK25, STK39, STRN, STRN3, STRN4, SUMO1, SUMO2, SYVN1, TAX1BP1, TBP, TBXA2R, TCERG1, TCF4, TCP1, TERF1, TERF2, TERF2IP, TGFBR1, TJP1, TJP2,
TJP3, TMC1, TMED7, TMED7-TICAM2, TMPRSS3, TNFAIP3, TNFRSF1A, TNFRSF1B, TNFRSF25, TNFSF12, TNFSF12-TNFSF13, TNFSF15, TNKS, TNKS2, TPRN, TPTEP2-CSNK1E, TRADD, TRAF2, TRAF3IP3, TRAF4, TRAF6, TRIM17, TRIM28, TRIOBP, TRPM6,
TRPM7, TSC1, TTBK2, TTN, TUFM, UBB, UBC, UBE3A, UCHL5, ULK1, USH1C, USH1G, USH2A, USHBP1, USP1, USP11, USP13, USP14, USP2, USP20, USP25, USP45, VCP, VDAC1, VEZT,
VIM, VTN, WBP4, WFS1, WHRN, WNK1, XPO6, YEATS4, YES1, YWHAB, YWHAG, YWHAQ, YWHAZ, ZRANB1, ZW10, ZWINT

Gene set: Analysis of Sickle cell Anemia network
